Organism: Candida albicans SC5314
Source: Gene Ontology annotations
Aspect: molecular function
Evidence codes: IBA biological aspect of ancestor; IEA electronic annotation; IGI genetic interaction; ISS sequence or structural similarity; NAS non-traceable author statement

Genes annotated directly (4):
- TUB4 (gamma-tubulin): enables, NAS
- ACT1 (actin): enables, ISS PMID:2685762; IBA
- TUB1 (alpha-tubulin): enables, IGI with SGD:S000004550 PMID:9099874; IEA; IBA
- TUB2 (beta-1 tubulin): enables, IGI with SGD:S000001857 PMID:2199325; IBA

Genes annotated directly: enables, IBA (4):
ARP1, ARP2, ARP3, ARP7

GO term: structural constituent of cytoskeleton
The action of a molecule that contributes to the structural integrity of a cytoskeletal structure.
Identifier: GO:0005200
Parent terms: is a structural molecule activity
